synaptic target inhibition (GO:0016201)
Drosophila melanogaster, FlyEnrichr library GO Biological Process GeneRIF Predicted zscore

Set type: genes predicted for the term from their co-expression with genes already linked to it

Genes (26):
Tao, oxt, aurA, Clamp, su(Hw), Rap1, sax, pasha, pll, DMAP1, Dd, Atg16, dnk, pim, e(r), BoYb, Papst2, CycD, fzy, Ote, Spt5, krimp, ssx, mael, mad2,
brn
